cleft palate-lateral synechia syndrome
Xenopus tropicalis, Alliance of Genome Resources disease annotations

A physical disorder that is characterized by fusion of maxilla and mandible.

Identifier: DOID:0080313
Synonyms: CPLS Syndrome; syngnathia
Parent terms: is a physical disorder; is a syndrome; is a Jaw Abnormalities; is a Mouth Abnormalities
Evidence codes: IEA electronic annotation

Associated genes (1):
- bmp4 (bone morphogenetic protein 4): implicated via orthology, IEA based on Bmp4 (Mmu)
